GO term: porphyrin-containing compound biosynthetic process
Species: Arabidopsis thaliana
Database: Gene Ontology annotations
Description: The chemical reactions and pathways resulting in the formation of any member of a large group of derivatives or analogs of porphyrin. Porphyrin consists of a ring of four pyrrole nuclei linked each to the next at their alpha positions through a methine group.
Identifier: GO:0006779
Parent terms: is a porphyrin-containing compound metabolic process; is a tetrapyrrole biosynthetic process
Child terms with annotated genes: uroporphyrinogen III biosynthetic process (1); heme biosynthetic process (14); chlorophyll biosynthetic process (43)
Aspect: biological process
Evidence codes: IBA biological aspect of ancestor; IEA electronic annotation; IMP mutant phenotype; TAS traceable author statement

Genes annotated directly (12):
- GSA2 (glutamate-1-semialdehyde 2,1-aminomutase 2): acts upstream of or within, TAS PMID:7908550 | involved in, IEA
- HEMG2 (Flavin containing amine oxidoreductase family): acts upstream of or within, TAS PMID:9238074 | involved in, IEA
- AT5G63290 (Radical SAM superfamily protein): involved in, IEA; IBA
- PPOX: acts upstream of or within, TAS PMID:8982084 | involved in, IEA
- HEMA3 (Glutamyl-tRNA reductase family protein): acts upstream of or within, TAS PMID:8605295 | involved in, IEA
- HEMC (hydroxymethylbilane synthase): acts upstream of or within, TAS PMID:8000000 | involved in, IEA
- HEMB1 (Aldolase superfamily protein): acts upstream of or within, TAS PMID:8016269 | involved in, IEA
- FC2: involved in, IMP PMID:24329537
- HEMA1 (Glutamyl-tRNA reductase family protein): acts upstream of or within, TAS PMID:7908550 | involved in, IEA
- GSA1 (glutamate-1-semialdehyde-2,1-aminomutase): acts upstream of or within, TAS PMID:7908550 | involved in, IEA
- HEMA2 (Glutamyl-tRNA reductase family protein): acts upstream of or within, TAS PMID:8605295 | involved in, IEA
- hemb2 (Aldolase superfamily protein): acts upstream of or within, TAS PMID:8016269 | involved in, IEA

Genes annotated directly: involved in, IEA (4):
- HEME1 (Uroporphyrinogen decarboxylase)
- LIN2 (Coproporphyrinogen III oxidase)
- HEME2 (Uroporphyrinogen decarboxylase)
- hemf2 (Coproporphyrinogen III oxidase)

Further genes annotated to more specific terms (34):
- AT2G40400 (DUF399 family protein, putative (DUF399 and DUF3411))
- G4 (UbiA prenyltransferase family protein)
- COX15 (cytochrome c oxidase 15)
- HEMD (uroporphyrinogen-III synthase family protein)
- CH1 (Pheophorbide a oxygenase family protein with Rieske 2Fe-2S domain-containing protein)
- IPP2 (isopentenyl pyrophosphate:dimethylallyl pyrophosphate isomerase 2)
- PORA (protochlorophyllide oxidoreductase A)
- ISPF (isoprenoid F)
- FLU (Tetratricopeptide repeat (TPR)-like superfamily protein)
- PIL5 (phytochrome interacting factor 3-like 5)
- FC1
- CHLI2 (magnesium chelatase i2)
- POR C (protochlorophyllide oxidoreductase C)
- GUN4 (protein GENOMES UNCOUPLED 4)
- AT1G74470 (Pyridine nucleotide-disulfide oxidoreductase family protein)
- DXPS1 (1-deoxy-D-xylulose 5-phosphate synthase 1)
- CLA1 (Deoxyxylulose-5-phosphate synthase)
- ACLA-1 (ATP-citrate lyase A-1)
- PCB2 (NAD(P)-binding Rossmann-fold superfamily protein)
- CHLM (magnesium-protoporphyrin IX methyltransferase)
- LZF1 (light-regulated zinc finger protein 1)
- UPM1 (urophorphyrin methylase 1)
- EMB3143 (YCF54)
- PORB (protochlorophyllide oxidoreductase B)
- SIRB (sirohydrochlorin ferrochelatase B)
- COX10 (cytochrome c oxidase 10)
- CIP7 (COP1-interacting protein 7)
- FdC2 (2Fe-2S ferredoxin-like superfamily protein)
- GUN5 (magnesium-chelatase subunit chlH, chloroplast, putative / Mg-protoporphyrin IX chelatase, putative (CHLH))
- CRD1 (dicarboxylate diiron protein, putative (Crd1))
- IPP1 (isopentenyl diphosphate isomerase 1)
- CHLI1 (P-loop containing nucleoside triphosphate hydrolases superfamily protein)
- ALB1 (ALBINA 1)
- RIF10 (polyribonucleotide nucleotidyltransferase)
